Mangifera indica: curated Gene Ontology annotations
Source: UniProt-GOA
Evidence codes: IDA direct assay

UDP-glucosyltransferase activity (molecular function, GO:0035251)
- CGT (UDP-glycosyltransferase 13): enables, IDA PMID:26331569

xylosyltransferase activity (molecular function, GO:0042285)
- CGT: enables, IDA PMID:26331569
